# GO0009060 aerobic respiration

Organism: Mus musculus
Source: miEAA, miRWalk GO mature

microRNAs (2):
- mmu-miR-136-5p
- mmu-let-7b-5p
